Set: GOBP_RESPONSE_TO_L_LEUCINE
Species: Mus musculus
Database: MSigDB 2026.2.Mm, GO biological process
Description: response to L-leucine
Exact source: GO:0043201

Members (17):
- Ep300 (E1A binding protein p300)
- Glud1 (glutamate dehydrogenase 1)
- Hnf1a (HNF1 homeobox A)
- Klhl22 (kelch-like 22)
- Lars1 (leucyl-tRNA synthetase 1)
- Mtor (mechanistic target of rapamycin kinase)
- Pdx1 (pancreatic and duodenal homeobox 1)
- Pik3c3 (phosphatidylinositol 3-kinase catalytic subunit type 3)
- Pik3ca (phosphatidylinositol-4,5-bisphosphate 3-kinase catalytic subunit alpha)
- Rptor (regulatory associated protein of MTOR, complex 1)
- Rragd (Ras-related GTP binding D)
- Sesn1 (sestrin 1)
- Sesn2 (sestrin 2)
- Sesn3 (sestrin 3)
- Stambpl1 (STAM binding protein like 1)
- Ubr1 (ubiquitin protein ligase E3 component n-recognin 1)
- Ubr2 (ubiquitin protein ligase E3 component n-recognin 2)
